Organism: Homo sapiens
Source: Enrichr library PFOCR Pathways 2023
Set type: genes read from a pathway figure of a published paper
Resource: https://pfocr.wikipathways.org/

Genes (10):
BLM, RAD52, BRCA2, POLE, FANCM, RECQL5, RAD51, BRCA1, PALB2, RTEL1

Set: PMC4862604 F3
Study: PMC4862604
